Gene list: GOBP_ADHERENS_JUNCTION_ORGANIZATION
Species: Homo sapiens
Database: MSigDB 2026.2.Hs, GO biological process
Description: adherens junction organization
Exact source: GO:0034332

Members (57):
ABI2, ACTB, ADAM10, ADD1, AFDN, BMP6, CAMSAP3, CDH1, CDH10, CDH11, CDH12, CDH13, CDH15, CDH17, CDH18, CDH19, CDH2, CDH20, CDH22, CDH24, CDH26, CDH3, CDH4, CDH5, CDH6,
CDH7, CDH8, CDH9, CDHR3, CSK, CTNNB1, DSG3, EFNB2, EPHA4, FER, FERMT2, FLOT1, HIPK1, INAVA, JAK1, JAK2, JAM3, KIFC3, MTSS1, PAK2, PIP5K1C, PLEC, PLEKHA7, PTPN23, RAMP2,
RDX, SMAD7, TBCD, TJP1, VCL, VEGFA, ZNF703
